protein localization to heterochromatin
Mus musculus, Gene Ontology annotations

Any process in which a protein is transported to, or maintained at, a part of a chromosome that is organized into heterochromatin.

Identifier: GO:0097355
Synonyms: protein localisation to heterochromatin
Parent terms: is a protein localization to chromatin
Child terms with annotated genes: protein localization to pericentric heterochromatin (1)
Aspect: biological process
Evidence codes: IBA biological aspect of ancestor; IEA electronic annotation; ISO sequence orthology; ISS sequence or structural similarity

Genes annotated directly (3):
- Cbx5 (chromobox 5): involved in, ISS; IEA; ISO
- Pphln1 (periphilin 1): involved in, ISS; IBA; ISO
- Tasor (transcription activation suppressor): involved in, ISS; IBA; IEA; ISO

Further genes annotated to more specific terms (1):
Jarid2
